ultimobranchial body
Mus musculus, Alliance of Genome Resources curated wild-type expression

Identifier: EMAPA:36030
Parent terms: part of thyroid gland
Aspect: anatomical structure

Genes expressed here (5):
- Gfra4 (glial cell line derived neurotrophic factor family receptor alpha 4): (TS20, RNA in situ) PMID:10860579
- Isl1 (ISL1 transcription factor, LIM/homeodomain): (TS21, knock-in reporter) PMID:23906961
- Nkx2-1 (NK2 homeobox 1): (TS21, immunohistochemistry) PMID:16342117; (TS21, immunohistochemistry) PMID:21364918; 1 more
- Ret (ret proto-oncogene): (TS20, RNA in situ) PMID:10860579
- Trp63 (transformation related protein 63): (TS21, immunohistochemistry) PMID:16342117
